Disease: megacystis-microcolon-intestinal hypoperistalsis syndrome 2
Species: Homo sapiens
Database: GenCC gene-disease validity submissions
Identifier: MONDO:0025708

Genes (1):
- MYH11 (myosin heavy chain 11): strong (autosomal recessive, Labcorp Genetics (formerly Invitae)) PMID:25407000 PMID:29575632; moderate (autosomal recessive, G2P) PMID:25407000 PMID:29575632
